# caffeoyl-CoA O-methyltransferase activity

Organism: Dictyostelium discoideum
Source: Gene Ontology annotations
Aspect: molecular function
Evidence codes: IEA electronic annotation

Catalysis of the reaction: S-adenosyl-L-methionine + caffeoyl-CoA = S-adenosyl-L-homocysteine + feruloyl-CoA.

Genes annotated directly (3):
- omt1 (O-methyltransferase family 3 protein): enables, IEA
- omt5 (O-methyltransferase family 3 protein): enables, IEA
- omt6 (O-methyltransferase family 3 protein): enables, IEA

Identifier: GO:0042409
Synonyms: caffeoyl CoA:S-adenosyl-L-methionine O-methyltransferase activity; caffeoyl coenzyme A methyltransferase activity; caffeoyl-CoA 3-O-methyltransferase activity
Parent terms: is a O-methyltransferase activity; is a S-adenosylmethionine-dependent methyltransferase activity
